microRNA set: FAXDC2
Species: Homo sapiens
Database: miEAA, NPInter mature

microRNAs (3):
hsa-miR-296-3p, hsa-miR-328-3p, hsa-miR-490-3p
